# nucleus (part 6 of 9)

Organism: Mus musculus
Source: Gene Ontology annotations
Aspect: cellular component
Further genes annotated only to more specific terms: 3701
Evidence codes: EXP inferred from experiment; IBA biological aspect of ancestor; IC inferred by curator; IDA direct assay; IEA electronic annotation; IEP expression pattern; IGI genetic interaction; IMP mutant phenotype; IPI physical interaction; ISA sequence alignment; ISO sequence orthology; ISS sequence or structural similarity; NAS non-traceable author statement; TAS traceable author statement

A membrane-bounded organelle of eukaryotic cells in which chromosomes are housed and replicated. In most cells, the nucleus contains all of the cell's chromosomes except the organellar chromosomes, and is the site of RNA synthesis and processing. In some species, or in specialized cell types, RNA metabolism or DNA replication may be absent.

Genes annotated directly, continued:
- Itpr3: located in, IDA PMID:16014380
- Dhx9: located in, EXP PMID:17303075; IEA; ISO
- Cdc45: located in, NAS PMID:22474384; IEA; ISO
- Epm2aip1: located in, IDA (part of cell of skeletal muscle) PMID:24142699; IDA (part of liver) PMID:24142699
- Pyroxd1: is active in, ISO | located in, IDA PMID:30345904; ISS; IEA; ISO
- Plcz1: is active in, IBA | located in, EXP PMID:14701816; EXP PMID:15159452; EXP PMID:15385165; EXP PMID:15809052; 3 more
- Nedd8: is active in, IBA | located in, IDA PMID:12215427; IEA; ISO PMID:9353319
- Fbxo43: is active in, IBA | located in, IDA (part of oocyte) PMID:20724447
- Fgd2: located in, IDA PMID:18838382; IEA
- Rpsa: is active in, ISO | located in, IDA PMID:2146686; IEA
- Ddit3: is active in, ISO | located in, IDA (existence overlaps response to endoplasmic reticulum stress) PMID:14729979; IDA (part of macrophage) PMID:14752510; IDA PMID:1547942; IC PMID:15601821; 5 more
- Crygb (crystallin, gamma B): located in, IDA PMID:12426373
- Msc: is active in, IBA | located in, IDA PMID:19796622; IEA
- Rbl2: located in, IDA PMID:10082561; IDA (part of white adipocyte) PMID:16513252; IEA
- Pde2a: is active in, IBA | located in, IDA PMID:19632989; ISO
- Ncoa6: located in, IDA PMID:10788465; IEA; ISO; ISO PMID:17500065 | part of, IDA PMID:10788465
- Lonp2: located in, IDA PMID:17931718
- Dtnbp1: located in, IDA PMID:11316798; IEA
- Tial1: located in, IDA PMID:16278295; IDA PMID:19825938; IDA PMID:19861488; IDA (part of primordial germ cell; part of seminiferous cord) PMID:9482885; 2 more
- Runx1: is active in, IBA | located in, IDA PMID:17377532; IDA PMID:21464233; IDA PMID:24582971; IEA; 1 more
- Tfap2b: is active in, IBA | located in, IDA PMID:25187989; IEA; ISS; ISO
- Dclre1b: is active in, IBA | located in, IEA; ISA PMID:10848582
- Usp44: is active in, ISO | located in, IDA PMID:21853124; ISS; IEA; ISO
- Klf11: is active in, IBA | located in, IC PMID:14697507; ISS; IEA
- Smad1: is active in, IDA (part of mesenchymal cell) PMID:21976273; ISO | located in, IDA PMID:12151307; IDA PMID:19103752; IDA (part of liver) PMID:19252488; IDA PMID:19793887; 6 more
- Matr3: is active in, IBA | located in, IDA (part of vascular associated smooth muscle cell; part of artery) PMID:25574029; IDA (part of cardiac muscle cell; part of interventricular septum muscular part) PMID:25574029; IDA (part of endocardial cell) PMID:25574029; IDA (part of vein endothelial cell) PMID:25574029; 3 more
- Fgfr2: located in, IDA (part of Sertoli cell; part of gonad) PMID:15229180; IDA (part of Sertoli cell; part of testis) PMID:15944199; ISO
- Nufip2: located in, EXP PMID:12837692; ISS; IEA; ISO
- Ctdnep1: located in, IDA PMID:23469192
- Cpeb1 (cytoplasmic polyadenylation element binding protein 1): is active in, IBA | located in, IDA PMID:20937770; ISO
- Parva: located in, IDA PMID:11171322
- Chd8: is active in, IBA | located in, EXP PMID:16949368; IDA PMID:19151705; EXP PMID:36537238; IEA; 1 more
- Pcgf5: located in, EXP PMID:28596365; IEA; ISO
- Spi1: is active in, IBA | located in, IDA PMID:15304486; IDA PMID:15361867; IDA PMID:16735694; IDA PMID:19796622; 3 more
- Ccnd2: is active in, IBA | located in, IDA PMID:12801993; IDA PMID:23109711; ISS; IEA; 1 more
- Actl6b (actin-like 6B): located in, IEA; ISO; ISO PMID:12368262
- Spmip9: located in, EXP PMID:17091336; IEA
- Lgals12: located in, IDA PMID:11435439; IEA
- Irf3 (interferon regulatory factor 3): is active in, IBA; ISO | located in, IDA (part of macrophage) PMID:15661922; EXP PMID:18851954; IDA PMID:21606371; ISS; 2 more
- Top2a: is active in, IDA PMID:25961503; IBA | located in, IDA (part of spermatocyte; part of testis) PMID:9094096; IDA (part of spermatid; part of testis) PMID:9094096; IDA PMID:9224616; ISS; 2 more
- Pax5: is active in, IBA | located in, IDA PMID:14594818; ISS; IEA; ISO
- Arid3c: is active in, IBA; IEA; ISO | located in, IDA PMID:21955986; ISS; IEA
- Mycbp2: is active in, IBA | located in, EXP PMID:26304119; ISS; IEA; ISO
- Hmgb1 (high mobility group box 1): is active in, IBA | located in, IDA (part of brain) PMID:12609598; IDA (part of tibialis muscle) PMID:14744997; EXP PMID:17114460; EXP PMID:20819940; 6 more
- Cbx1: located in, IDA PMID:22770845; IEA; ISS; ISO
- Foxp1: is active in, IBA | located in, IC PMID:14701752; IDA PMID:16819554; IDA PMID:19797899; IDA PMID:23610558; 3 more
- Mup1: located in, IDA PMID:6643987
- Gli2: is active in, IBA; ISO | located in, EXP PMID:10806483; IDA PMID:11238441; IDA PMID:16254602; IDA PMID:16316410; 7 more
- Mir322: located in, IDA PMID:22863743
- Gemin2: is active in, IBA | located in, IDA PMID:11181573; IEA
- Rcor2: located in, IDA PMID:10734093; IEA
- Neurod2: is active in, IBA | located in, IDA PMID:10648228; IDA PMID:16730830; IDA PMID:20346398; IEA
- Clk4: is active in, IBA | located in, IDA PMID:9307018; IEA
- Polr2j: located in, IDA PMID:16141233; ISS; IEA; ISO
- Atr: is active in, IBA | located in, NAS PMID:11721054; TAS PMID:15604234; IDA (part of spermatocyte; existence overlaps leptotene; existence overlaps zygotene) PMID:31839538; ISS; 2 more
- Platr27: is active in, IDA PMID:26048247
- Gabpb1: is active in, IBA | located in, ISS; IEA; ISO PMID:9857059
- Tsc1: located in, ISS (part of hippocampal pyramidal neuron); ISO
- Fam53a: is active in, IBA | located in, ISS; IEA; ISO PMID:11984880
- Ptges2: located in, IDA PMID:12050152; IEA
- Arb2a (ARB2 cotranscriptional regulator A): is active in, IBA | located in, IDA PMID:29311329; IEA
- Pold4: located in, IDA PMID:15608665; ISS; IEA; ISO
- Suv39h2: is active in, IBA; ISO | located in, IDA PMID:21402781; IEA; ISS
- Jrk (JRK helix-turn-helix protein): is active in, IBA | located in, IDA PMID:11756500; IEA
- Csrnp1: is active in, IBA | located in, IDA PMID:17726538; IEA
- Lipe (lipase E, hormone sensitive type): located in, ISS PMID:15242332
- Mnt: is active in, IBA | located in, IC PMID:12970171; IEA; ISO
- Pparg: is active in, IDA PMID:8001151; IBA; ISO | located in, IDA PMID:12163159; IDA PMID:15164767; IDA PMID:20498072; IDA PMID:21669876; 4 more
- Prkaca (protein kinase, cAMP dependent, catalytic, alpha): is active in, IBA | located in, IDA PMID:9218452; ISS; IEA; ISO
- Entpd7: located in, ISO PMID:11278936
- Med6: located in, IDA PMID:18722179; IEA; ISO
- Ctc1: located in, IDA PMID:19119139; IDA PMID:19854130; IEA; ISO
- Cbfa2t2: is active in, ISS; IBA | located in, IEA; ISO
- Spdya: located in, IDA PMID:20339383; ISS; IEA; ISO
- Akap8 (A kinase anchor protein 8): is active in, IBA; IEA; ISO | located in, IDA (part of early embryonic cell (metazoa); part of 2-cell stage embryo) PMID:12082153; IDA (part of early embryonic cell (metazoa); part of 4-8 cell stage embryo) PMID:12082153; IDA (part of early embryonic cell (metazoa); part of embryo) PMID:12082153; IDA (part of early embryonic cell (metazoa); part of compacted morula) PMID:12082153; 2 more
- Trim32: located in, IDA PMID:11331580
- Yy1: is active in, ISO | located in, IDA (part of early embryonic cell (metazoa); part of embryo) PMID:20720167; EXP PMID:21454521; IDA PMID:9857059; IEA; 1 more
- Polr2c: located in, IDA PMID:16141233; ISS; IEA; ISO
- Wrn: is active in, IBA | located in, EXP PMID:9618508; IDA (part of epiblast cell; part of inner cell mass) PMID:9789047; IEA; ISO
- Gsdmd: located in, EXP PMID:37327784; IEA
- Magel2: is active in, IBA | located in, IDA PMID:22208286; IEA
- Snrpd3: located in, IDA PMID:15369763; EXP PMID:19470752; IEA; ISO
- Zhx3: is active in, IDA PMID:17056598; IBA | located in, ISS; IEA; ISO
- Aif1: located in, IDA PMID:10934045; IEA; ISO
- Mospd1: located in, IDA PMID:21792907
- Nova1: is active in, IBA | located in, IC PMID:10719891; EXP PMID:10829067; IDA PMID:8558240; IEA
- Asxl2: located in, IDA PMID:20577743; IEA
- Mafk: is active in, IBA | located in, IDA PMID:8887638; IEA
- Sin3a: located in, IDA PMID:10734093; EXP PMID:21454521; NAS PMID:28554894; IDA PMID:8649810; 2 more
- Sik2: is active in, IBA | located in, IDA PMID:12624099
- Perm1 (PPARGC1 and ESRR induced regulator, muscle 1): is active in, IBA | located in, IDA PMID:23836911; IEA
- Vsx1: is active in, IBA | located in, IDA PMID:11731243; EXP PMID:17919464; IEA
- Bmal2: is active in, IBA | located in, IDA PMID:25961797; IEA; ISO
- Folr1: located in, ISO | part of, IEA
- Fbxl21: is active in, IBA | located in, IDA PMID:23452855; IDA PMID:23452856; IEA
- Anp32b: is active in, IBA | located in, IDA PMID:10716735; IDA (part of epithelial cell) PMID:14703996; IDA (part of mesenchymal stem cell) PMID:14703996; ISS; 3 more
- Arid5a: is active in, IBA | located in, IDA PMID:21346191; IEA
- Ncor1: located in, IDA PMID:11092755; IDA PMID:16030140; IDA PMID:17606624; IDA PMID:19052228; 2 more
- Sbno1: is active in, IBA | located in, IDA PMID:39343943; IEA
- Nlk: is active in, IBA | located in, EXP PMID:21118996; IDA PMID:9448268; IEA
- Calcoco1: located in, IC PMID:14690606; IEA; ISO
- Wdr83: located in, IDA (part of podocyte) PMID:24030251; ISS; IEA; ISO
- Mta3 (metastasis associated 3): located in, IDA PMID:11483358; IDA (part of early embryonic cell (metazoa); part of 1-cell stage embryo) PMID:20720167; IDA (part of early embryonic cell (metazoa); part of 2-cell stage embryo) PMID:20720167; IDA (part of early embryonic cell (metazoa); part of 4-8 cell stage embryo) PMID:20720167; 4 more
- Mapk1: is active in, IBA | located in, IDA PMID:11726647; IDA PMID:12925581; IDA PMID:16251435; TAS PMID:19565474; 3 more
- Rnf14: located in, ISS; IEA; ISO; ISS PMID:11322894
- Cdk9: is active in, IBA; IEA; ISO | located in, IDA PMID:16109376; IDA (part of liver) PMID:22767893; IEA; ISO
- Foxo1 (forkhead box O1): is active in, IDA PMID:27457971; IBA; ISO | located in, IDA PMID:12488434; IDA PMID:12857750; IDA (part of endothelial cell; part of liver) PMID:16027169; EXP PMID:17627282; 17 more
- Sprn (shadow of prion protein): is active in, IBA | located in, IDA PMID:23360978
- Mllt3: located in, EXP PMID:11439343; IDA PMID:20427473; IEA; ISO
- Crtc3: is active in, IBA | located in, IDA PMID:21164481; IDA (part of skeletal muscle) PMID:24674967; IDA (part of bone marrow macrophage) PMID:24768298; IDA PMID:30611118; 2 more
- Meis3: is active in, IBA | located in, IDA (part of islets of Langerhans) PMID:21059917; IEA
- Mtf1: is active in, IBA | located in, IC PMID:10952993; IDA PMID:24529376; IEA; ISO
- Lig1: is active in, IBA | located in, IDA PMID:9001252; IEA
- Cdk7: is active in, IBA; ISO | located in, IDA (part of male germ cell; part of testis) PMID:11319144; ISS; IEA; ISO; 1 more
- Zscan10: is active in, IBA | located in, IDA PMID:16971461; IDA PMID:17628018; IEA; ISO
- Parn: is active in, IBA | located in, IEA; ISS
- Lhx1: is active in, IBA | located in, IDA PMID:10741426; IDA PMID:18076286; IDA PMID:18094249; IDA PMID:8793615; 2 more
- Anp32a: is active in, IBA | located in, IDA PMID:9353121; IEA; ISO
- Eftud2: located in, IDA PMID:11739632; ISS; IEA; ISO
- Gk: located in, IDA PMID:15845384; ISS; IEA; ISO
- Tmsb4x (thymosin, beta 4, X chromosome): located in, IDA (part of heart) PMID:15565145; IEA; ISO
- Tex55: is active in, IBA | located in, IDA PMID:19821082; IEA
- Lgals3: is active in, IBA | located in, IDA PMID:10745073; ISO; ISS; IEA
- Pygo2: located in, IDA PMID:17425782; IDA PMID:23637336; ISO; IEA
- Ccn5 (cellular communication network factor 5): located in, IDA PMID:20531984; ISO; IEA
- Lmx1b: is active in, IBA | located in, IDA PMID:18076286; ISS; IEA; ISO
- Chtop: located in, EXP PMID:19254951; IEA; ISO
- Erg (ETS transcription factor): is active in, IBA | located in, IDA PMID:28811219; IEA
- Prpf19: located in, EXP PMID:16352598; IDA PMID:18480465; IDA PMID:16352598; ISO; 2 more
- Atf6: is active in, IBA | located in, NAS PMID:14559994; IDA PMID:22682248; IEA; ISO
- Tet2: is active in, IBA | located in, IC PMID:20639862; ISS; IEA; ISO
- Irf1 (interferon regulatory factor 1): is active in, IBA | located in, IC PMID:14568984; IDA PMID:17018642; IMP PMID:30635240; IEA; 1 more
- Atf6b: is active in, IBA | located in, NAS PMID:14559994; ISS; IEA; ISO
- Tbata: located in, EXP PMID:11196687; IDA PMID:11196687; IEA
- L3mbtl3: is active in, IBA; ISO | located in, IDA PMID:15889154; EXP PMID:33980486; IEA
- Zfp92: is active in, IBA | located in, IDA PMID:37155670; IEA
- Aff2: located in, IDA (part of retina) PMID:26013685; IEA
- Ptbp2: is active in, IBA | located in, EXP PMID:10829067; IEA
- Ewsr1: is active in, IBA | located in, IDA PMID:11555636; IDA PMID:27932493; IEA
- Adig: is active in, IBA | located in, IDA PMID:15567149; EXP PMID:16132694; IEA
- Atad5: is active in, IBA | located in, IDA PMID:15983387; ISS; IEA; ISO
- Tiparp: is active in, IBA | located in, ISS; IEA; ISO; ISO PMID:23275542
- Ankk1: located in, IDA (part of neuroblast (sensu Vertebrata)) PMID:27166167; IDA (part of neural stem cell) PMID:27166167; IEA; ISO (part of neuroblast (sensu Vertebrata)) PMID:27166167
- Meis2 (Meis homeobox 2): is active in, IBA | located in, IDA (part of telencephalon) PMID:10842069; IDA (part of CNS neuron (sensu Vertebrata); part of telencephalon) PMID:11358480; IDA (part of mesenchymal stem cell; part of vagina) PMID:15617687; IDA (part of mesenchymal stem cell; part of cervix uteri) PMID:15617687; 3 more
- Igfn1: located in, IDA PMID:20206623; IEA
- Stat5a: is active in, IBA; IEA; ISO | located in, IDA PMID:12456807; EXP PMID:16837552; IEA; ISO
- Hormad2: located in, IDA PMID:19851446; IEA
- Pantr2 (POU domain, class 3, transcription factor 3 adjacent noncoding transcript 2): located in, IDA PMID:24381249
- Ifrd1: is active in, IBA | located in, IDA PMID:15060170; IDA (part of myoblast) PMID:15743821; IDA (part of myotube) PMID:15743821
- Rps3a1: located in, IDA PMID:10713066; IEA
- Zc3hav1: located in, EXP PMID:23776219; ISS; IEA; ISO
- Sfn: located in, IDA PMID:16710422; IEA; ISO
- Zfp148: located in, IDA PMID:12524542; IEA
- Mro: located in, IDA PMID:12889070
- Tnrc18: is active in, ISS; ISO | located in, ISS; IEA
- Sertad2: is active in, IBA | located in, IEA; ISA PMID:16098148
- Trim55: located in, EXP PMID:29435413; IEA
- Gins3: located in, NAS PMID:17467990; NAS PMID:22474384; ISS; IEA; 1 more
- Palld: located in, IEA; ISO; ISS PMID:11598191
- Rag2: located in, IC PMID:18033247; IEA
- Nat8f7: located in, IDA PMID:25123547
- Cidea: located in, IDA PMID:17080483; EXP PMID:22245780; IEA
- Runx3: is active in, IBA | located in, IDA (part of leukocyte; part of alimentary system) PMID:15514019; IEA; ISO; ISO PMID:17555522
- Rps6ka5: located in, IDA PMID:12628924; IEA; ISO
- Aifm2: located in, IDA PMID:26689472; IEA; ISO
- Rad21: located in, IDA (exists during mitotic telophase; exists during mitotic interphase) PMID:10375619; ISS; IEA; ISO
- Tcf7: located in, IDA PMID:1827138; IDA PMID:18579517; IEA; ISO
- Taf4: located in, IDA (part of spermatocyte) PMID:12665565; IDA (part of spermatid) PMID:12665565; IDA PMID:18722179; IDA (part of liver) PMID:22323595; 2 more
- Eif4ebp2: located in, EXP PMID:18515545; IEA
- Maged1: is active in, IBA | located in, IDA PMID:20300063; IEA
- Wdr33: located in, IDA PMID:11162572; IEA; ISO
- Sirt1: is active in, IBA; ISO | located in, IDA (part of extraembryonic cell) PMID:12482959; IDA PMID:15381699; EXP PMID:17197703; EXP PMID:17901049; 7 more
- Dmrta2: is active in, IBA | located in, IDA (part of telencephalon) PMID:23056351; IEA
- Taf3: located in, IDA (part of spermatocyte) PMID:12665565; IDA (part of spermatid) PMID:12665565; EXP PMID:17704303; IEA; 2 more
- Grhl3 (grainyhead like transcription factor 3): is active in, IBA | located in, IDA PMID:12666198; EXP PMID:21081122; IEA; ISO
- Tle1: is active in, IBA | located in, IDA PMID:12359720; IEA; ISO
- Cenpn: located in, NAS PMID:36085283; IEA
- Hdgfl2: is active in, IBA | located in, IDA PMID:22212508; IEA; ISO
- Zfp488: is active in, IBA | located in, IDA PMID:16908628; IEA
- Gtf2h1: located in, IDA PMID:12815074; IEA
- Platr29: is active in, IDA PMID:26048247
- Lrpprc: is active in, IBA | located in, IDA PMID:12071956; ISS; IEA; ISO
- Pml: located in, IDA PMID:10716735; IDA PMID:17081986; IDA PMID:19416967; IDA PMID:21030605; 3 more
- Topors: located in, IDA PMID:15735665; IDA (part of retinal ganglion cell) PMID:21159800; ISS; IEA; 1 more
- Hsp90aa1: is active in, IBA | located in, EXP PMID:22431752; ISS; IEA; ISO
- Pkhd1: located in, EXP PMID:16956880; IEA
- Tbpl2: located in, IDA PMID:17109819; IDA (part of oocyte; part of ovary primordial follicle) PMID:17641088; IDA (part of oocyte; part of ovary growing follicle) PMID:17641088; EXP PMID:17704303; 3 more
- Cdx2: is active in, IBA | located in, EXP PMID:11729123; IDA PMID:16325584; IDA (part of trophectodermal cell; part of trophectoderm) PMID:17138661; IDA (part of embryo) PMID:18423437; 15 more
- Dcaf1: is active in, IBA; ISO | located in, EXP PMID:24357321; EXP PMID:25557551; EXP PMID:36056023; IEA; 1 more
- Mef2d: is active in, IBA | located in, IC PMID:12130539; IDA PMID:15024082; IDA PMID:15491989; IDA PMID:17158926; 2 more
- Foxk1: is active in, IBA | located in, EXP PMID:20013826; EXP PMID:25402684; EXP PMID:29861159; IC PMID:8007964; 2 more
- Dido1: is active in, IBA | located in, IDA PMID:10393935; IEA
- Bard1: located in, IDA PMID:11555636; NAS PMID:18171670; NAS PMID:20656689; NAS PMID:22369660; 3 more
- Ncoa2: is active in, IBA | located in, IDA PMID:11675124; IDA PMID:12130539; IEA; ISS; 1 more
- Cdk2ap2: is active in, IBA | located in, IDA PMID:12944431; IEA; ISO
- Cdc25c: is active in, IBA | located in, IDA PMID:12937170; ISS; IEA; ISO
- 9630013A20Rik (RIKEN cDNA 9630013A20 gene): located in, IDA PMID:28041882
- Tle3: is active in, IBA; IEA; ISO | located in, EXP PMID:23473036; IEA; ISO
- Aebp1: located in, EXP PMID:17202411; IEA
- Dlx5: is active in, IBA | located in, IDA (part of forebrain) PMID:10516593; IEA
- Eya2: is active in, IBA | located in, IDA PMID:11700312; IEA; ISO
- Mapk4: is active in, IBA | located in, IDA PMID:16973613; IEA
- Spmip5: located in, EXP PMID:25609838; IEA
- Efnb1: located in, IDA PMID:19515908; IEA; ISO
- Ahr: is active in, IDA (part of hepatocyte) PMID:33436590; IBA; ISO | located in, EXP PMID:12215427; IDA PMID:1314586; IDA PMID:17569696; IDA PMID:20106950; 4 more
- Mbd1: located in, IDA PMID:17546630; IDA PMID:18604195; IDA PMID:9774669; IEA; 1 more
- Pou2f3: located in, IDA PMID:9242494; IEA; ISO
- Hmga1 (high mobility group AT-hook 1): is active in, IDA PMID:15893306; IPI with Stip1 PMID:16870469; IDA PMID:22355763; IBA | located in, IDA (part of spermatocyte; part of testis) PMID:12032866; IDA (part of spermatid; part of testis) PMID:12032866; IDA (part of spermatogonium; part of testis) PMID:12032866; IDA (part of Sertoli cell; part of testis) PMID:12032866; 3 more
- Kcnip3: is active in, IBA | located in, IDA PMID:17189291; IEA; ISO
- Foxi3: is active in, IDA PMID:30467319; IDA PMID:37041148; ISO | located in, IEA
- Elf3: is active in, IBA | located in, IC PMID:11893733; EXP PMID:16516205; IEA; ISO
- Smc1b (structural maintenance of chromosomes 1B): is active in, IBA | located in, EXP PMID:11564881; IEA
- Smarca2: is active in, IBA | located in, IDA PMID:24137001; IDA PMID:9603422; IEA; ISO
- Park7: is active in, IBA | located in, IDA PMID:22555455; ISO; ISS; IEA
- Nsmce3: is active in, IBA | located in, EXP PMID:14593116; IEA; ISO
- Ppp3ca: located in, IDA (part of brain) PMID:12617961
- Mef2b (myocyte enhancer factor 2B): is active in, IBA | located in, IC PMID:12130539; IEA
- Adad2: located in, IDA PMID:32665638; IEA
- Cry1: is active in, IBA | located in, IDA PMID:11555636; EXP PMID:11779462; IDA PMID:12150932; IDA PMID:12832412; 6 more
- Repin1: is active in, IBA | located in, EXP PMID:20727851; IEA
- Limk2: is active in, IBA | located in, IDA (part of neuron) PMID:16399995; ISS; IEA
- Mlxip: located in, EXP PMID:11073985; IDA PMID:12446771; IEA; ISO
- Nova2: is active in, IBA | located in, EXP PMID:30638744; IEA
- Cenpv (centromere protein V): is active in, IBA | located in, ISO; IEA; ISS PMID:12196509
- Mbd3: located in, IDA (part of 4-8 cell stage embryo) PMID:14643676; IDA (part of compacted morula) PMID:14643676; IDA (part of compacted morula) PMID:17287250; IDA (part of mouse) PMID:17287250; 6 more
- Cbx2: located in, IDA PMID:16537902; IEA; ISO
- Tbl1xr1: located in, IC PMID:14980219; IEA; ISO
- Gadd45g: is active in, IBA | located in, TAS PMID:12124778; IEA; ISO
- Blm: is active in, IBA | located in, NAS PMID:23543748; IDA PMID:29125140; IEA; ISO
- Prkab1: is active in, IBA | located in, IDA PMID:10098881; IEA; ISO
- Reno1: located in, IDA (part of motor neuron) PMID:32969152; IDA (part of embryonic stem cell) PMID:32969152
- Magohb: located in, NAS PMID:21289489; IEA; ISS; ISO
- Mllt1: located in, IDA PMID:11007757; IEA
- Qtrt1: located in, IDA PMID:19414587; IEA
- Sohlh2: is active in, IBA | located in, EXP PMID:16765102; EXP PMID:28504655; IEA
- Zfp637: is active in, IBA | located in, IDA PMID:22733115; IEA
- Churc1: located in, ISA PMID:14651851
- Rbbp5: located in, IEA; ISO; ISO PMID:17500065
- Dnaja3: located in, IDA PMID:11116152; IEA; ISO
- Gtf2h5: located in, EXP PMID:28888655; IEA; ISO
- Maco1: located in, IDA PMID:12459264
- Taf6: is active in, IPI with Ercc1 PMID:22323595 | located in, IDA PMID:12665565; IDA PMID:17242199; IDA PMID:18722179; IDA (part of liver) PMID:22323595; 3 more
- Bclaf3: located in, IDA PMID:29241531; IDA PMID:37751355; IEA
- Pitpnc1: located in, EXP PMID:12562526; IDA PMID:12562526; IEA
- Mbd3l1: located in, IEA; ISO PMID:12504854
- Cldn19: located in, IDA (part of metanephros) PMID:16427635
- Emd: located in, IDA PMID:22349700
- Spdef: is active in, IBA | located in, IDA (part of epithelial cell; part of trachea epithelium) PMID:17347682; IDA (part of epithelial cell; part of bronchus epithelium) PMID:17347682; IDA (part of epithelial cell; part of trachea gland) PMID:17347682; IDA (part of colon) PMID:17347682; 4 more
- Carf: is active in, IBA | located in, IDA PMID:11832226; IEA; ISO
- Cerkl: is active in, IBA | located in, IDA (part of photoreceptor cell) PMID:21151604; IDA (part of retinal ganglion cell) PMID:23142158
- Grhl2 (grainyhead like transcription factor 2): is active in, IBA | located in, EXP PMID:20978075; EXP PMID:22696678; IDA PMID:22955271; ISS; 2 more
- L3mbtl2: is active in, IBA | located in, IDA PMID:14597177; IDA PMID:22770845; IEA; ISO
- Rbm7: is active in, IBA | located in, IDA PMID:25525152; IEA; ISO
- Zbtb33: located in, IDA PMID:10207085; IEA; ISO
- Zscan21: is active in, IBA | located in, IDA PMID:1397691; IEA
- Tmub1: located in, EXP PMID:16014383; IEA; ISO
- Pif1: located in, IDA PMID:17130244; IMP PMID:23275553; IEA; ISO
- Ppp1ca: is active in, IBA; ISO | located in, IDA (part of hepatocyte) PMID:21471512; ISS; IEA; ISO
- Helq (helicase, POLQ-like): is active in, ISS; IBA; IEA; ISO | located in, ISS; IEA; ISO
- Brca2: is active in, IBA | located in, IDA PMID:11172592; IDA PMID:11477095; ISS; IEA; 1 more
- Pttg1 (pituitary tumor-transforming gene 1): is active in, IBA | located in, IDA PMID:17325031; IEA; ISO
- Pola2 (polymerase (DNA directed), alpha 2): located in, IDA PMID:9584195; IEA
- Chmp5 (charged multivesicular body protein 5): located in, IDA PMID:11555636
- Ndn: is active in, IBA | located in, IDA PMID:14593116; IDA (part of neuron of the forebrain; part of arcuate nucleus) PMID:22514318; IDA (part of kidney collecting duct cell) PMID:24349431; IEA
- Gtf2a1: located in, IDA (part of testis) PMID:15927180; IEA; ISO
- Nob1: located in, ISS; IEA; ISA PMID:12588997
- Nedd9: located in, IDA (part of 2-cell stage embryo) PMID:19376971; ISS; IEA; ISO
- Nr1h2 (nuclear receptor subfamily 1, group H, member 2): is active in, IBA | located in, IDA PMID:18806227; IEA; ISO
- H1f8: is active in, IBA | located in, IDA PMID:22868987; IEA
- Mesp1: is active in, IBA | located in, IDA PMID:18593560; IEA
- Kpna7: is active in, IBA | located in, IDA (part of oocyte) PMID:20699224; IDA (part of animal zygote) PMID:20699224; IDA (part of 2-cell stage embryo) PMID:20699224; IEA; 1 more
- U2af1l4: located in, EXP PMID:11739736; EXP PMID:18460468; IEA
- Pten: is active in, IBA | located in, IDA (part of prostate epithelium) PMID:14522255; IDA (part of prostate stroma) PMID:14522255; IDA (part of fibroblast) PMID:18332125; IDA (part of fibroblast) PMID:18562292; 2 more
- Ankrd42: is active in, IBA | located in, IDA PMID:20547855
- Rgcc: is active in, IBA | located in, IEA; ISO; ISO PMID:11687586
- H1f9: is active in, IBA | located in, EXP PMID:12920187; EXP PMID:14636221; IEA
- Hint1: is active in, IBA | located in, IDA PMID:9770345; ISS; IEA; ISO
- Pomp: is active in, IBA | located in, IDA PMID:23429752; IEA
- Tlx2: is active in, IBA | located in, IDA PMID:9738002; IEA; ISA PMID:8099440
- Msh4: is active in, IBA | located in, IDA PMID:10809667; IDA PMID:30718482; IEA
- Fip1l1: located in, IDA PMID:19224921; IEA
- Cipc: is active in, IBA | located in, IDA PMID:17310242; IEA; ISO
- Pax7: is active in, IDA (part of skeletal muscle satellite cell) PMID:27434733; IDA PMID:34059674; IBA | located in, IDA PMID:21131290; IDA PMID:22358842; EXP PMID:22862948; IDA (part of motor neuron; part of future spinal cord) PMID:9230312; 1 more
- Zfp57: is active in, IBA | located in, IDA PMID:15070898; EXP PMID:18854139; IDA PMID:30602440; IDA PMID:8120052; 2 more
- Zfp516: is active in, IBA | located in, IDA PMID:25578880; IEA
- Fus: is active in, IBA | located in, IDA PMID:12950080; ISO; ISS; IEA
- Csnk1d: is active in, IBA | located in, EXP PMID:10848614; EXP PMID:17101137; IDA PMID:19414593; IEA
- Irf7: is active in, IBA; ISO | located in, EXP PMID:15361868; IEA; ISO | part of, IEA
- Ngdn (neuroguidin, EIF4E binding protein): located in, EXP PMID:16705177; IEA
- Aff3: located in, IDA PMID:8555498; IEA; ISO
- Themis2: is active in, IBA | located in, IDA PMID:22732588; IEA
- Alkbh1: is active in, IBA | located in, EXP PMID:18163532; IEA; ISO
- Eomes (eomesodermin): is active in, IBA | located in, IDA (part of trophectodermal cell; part of polar trophectoderm) PMID:15880683; IDA (part of 2-cell stage embryo) PMID:15880683; IDA (part of 4-8 cell stage embryo) PMID:15880683; IDA (part of embryo) PMID:15880683; 6 more
- Azin1: located in, IDA PMID:19449338; IEA
- Mbip: located in, IDA PMID:19103755; ISS; IEA; ISO
- Platr28: is active in, IDA PMID:26048247
- Piwil4: is active in, IBA | located in, IDA PMID:18922463; IDA PMID:32381626; IDA PMID:32674113; IDA PMID:32719317; 3 more
- Zfp697: located in, IDA PMID:39141348; IEA
- Sf1: is active in, IBA | located in, NAS PMID:17024186; IEA; ISS PMID:18559850
- Ccnh: is active in, IBA | located in, IDA (part of male germ cell; part of testis) PMID:11319144; IEA
- Tead1 (TEA domain family member 1): is active in, ISO | located in, IDA PMID:19004856; ISS; IEA
- Ankrd11: located in, EXP PMID:25413698; ISO; IEA
- Pbx2: is active in, IBA | located in, IDA (part of telencephalon) PMID:10842069; IDA PMID:15087118; IEA; ISO
- Stat1: colocalizes with, ISO | is active in, IBA; ISO | located in, EXP PMID:11294897; IDA PMID:12957148; IEA; ISO
- Rhoc: located in, IDA PMID:15093731
- Zkscan17: is active in, IBA | located in, IDA PMID:17521633; IDA PMID:15169884; IDA PMID:20538088; IEA
- Rorb: is active in, IBA | located in, IDA PMID:16574740; IEA
- Brip1: is active in, IBA | located in, NAS PMID:22369660; ISO; ISS; IEA
- Tjp1: located in, IDA PMID:14685273; IDA (part of metanephros) PMID:16427635; IDA (part of cortical collecting duct) PMID:25486565
- Dedd2: located in, ISA PMID:12527898
- Msl2: is active in, IMP PMID:38030723; ISO | located in, IEA; ISO
- Lacc1: located in, IDA PMID:30510070; IEA
- Ccnd1: is active in, IDA PMID:15314168; IBA | located in, IDA PMID:12502791; IDA PMID:16489008; IDA PMID:19767775; IDA PMID:21911473; 4 more
- Tsc22d4: located in, IDA PMID:20878296; IEA
- Nr4a2: is active in, IBA | located in, IDA PMID:11749040; IDA (part of future neurohypophysis) PMID:18388149; IDA (part of pituitary gland) PMID:18388149; IEA; 2 more
- Rfx7: is active in, IBA | located in, IDA PMID:29967452; IEA
- Tssk6: located in, EXP PMID:28389581; IEA
- Brdt: is active in, IBA | located in, IDA PMID:12861021; IDA PMID:17728347; IDA PMID:19794495; EXP PMID:22020252; 3 more
- Mrtfb (myocardin related transcription factor B): is active in, IBA | located in, IC PMID:12397177; IEA
- Taf5: is active in, IDA PMID:22323595 | located in, IDA PMID:17242199; IDA PMID:18722179; IDA (part of liver) PMID:22323595; IEA; 2 more
- Zfhx2: is active in, IBA | located in, IDA PMID:29253101; IEA; ISO
- Rgs3: is active in, IBA | located in, IDA PMID:11034339; EXP PMID:12210723; IEA; ISO
- Txndc9: located in, IDA PMID:15009089; IEA
- Hbp1 (high mobility group box transcription factor 1): is active in, IBA | located in, EXP PMID:15235594; IEA
- Pitx1: is active in, IBA | located in, IDA PMID:19531352; IEA; ISO
- Nub1 (negative regulator of ubiquitin-like proteins 1): located in, IDA PMID:26797281; IEA
- Ints13: is active in, ISO | located in, IDA PMID:23904267; ISS; IEA; ISO
- Ylpm1: is active in, IBA | located in, IDA PMID:11555636; IDA PMID:15511642; IEA; ISO
- Ran: is active in, ISO | located in, IDA (part of megakaryocyte) PMID:18347012; IDA PMID:25946333; IEA; ISO
- Hnrnpl: is active in, IBA | located in, IEA; ISO; ISO PMID:15798186
- Ptpn18: is active in, IBA | located in, IDA PMID:8875997; IEA

Identifier: GO:0005634
Synonyms: cell nucleus
Parent terms: is a intracellular membrane-bounded organelle
Child terms with annotated genes: nuclear envelope (553); nuclear microtubule (1); nuclear lumen (5894); nuclear inclusion body (13); germ cell nucleus (32); megasporocyte nucleus (1); pronucleus (24); nuclear protein-containing complex (2405)
